Set: purine nucleotide metabolic process
Species: Homo sapiens
Database: Harmonizome dataset GO Biological Process Annotations 2023
Description: The chemical reactions and pathways involving a purine nucleotide, a compound consisting of nucleoside (a purine base linked to a deoxyribose or ribose sugar) esterified with a phosphate group at either the 3' or 5'-hydroxyl group of the sugar. (Gene Ontology, GO_0006163)
Link: http://amigo.geneontology.org/amigo/term/GO_0006163
Set type: biological process
Association: gene-biological process associations from curated gene annotations
Measurement: association by literature curation

Genes (35):
PRPSAP2, NMRK1, PPAT, SLC4A7, MTHFD1, NOX1, NADK2, GUK1, NMRK2, PFAS, FMO2, QPRT, HPRT1, G6PD, ADSL, MDH1, NOCT, KRT17, TP53I3, KMO, DNPH1, PRPS1, IDH1, NT5C1B, PRPS1L1,
PRPS2, GPD1L, PRPSAP1, FHIT, GART, NUDT15, ME1, IDH2, CD38, AMPD2
